Organism: Mus musculus
Source: miEAA, GO Annotations indirect mature

microRNAs (9):
mmu-miR-26a-5p, mmu-let-7b-5p, mmu-miR-15a-5p, mmu-miR-7b-5p, mmu-miR-297a-5p, mmu-miR-9-5p, mmu-miR-425-5p, mmu-miR-136-5p, mmu-miR-181a-5p

microRNA set: formin-nucleated actin cable assembly (GO:0070649)
